carboplatin
Homo sapiens, Harmonizome dataset GeneRIF Biological Term Annotations

A platinum coordination entity with cis square-planar geometry in which platinum(II) is coordinated to two ammonia ligands and a bidentate cyclobutane-1,1-dicarboxylate ligand. (Chemical Entities of Biological Interest Ontology, CHEBI_31355)

Set type: biological term
Association: gene-biological term associations from literature-supported statements describing functions of genes
Measurement: association by literature curation

Genes (26):
ABCB1 AKT1 BRCA1 BRCA2 CTPS2 DLG3 DNAJB1 DNAJC15 ERBB2 ERCC1 ERCC2 GSTP1 HSPB2 KEAP1 KLK11 KLK5 MIR193B MPO MUC16 PLK2 RELA RRM1 SLC31A1 STAT5B TRIM27
TUBB3
